Organism: Homo sapiens
Source: miEAA, GO Annotations indirect mature

microRNAs (20):
hsa-miR-6747-5p, hsa-miR-6752-5p, hsa-miR-6127, hsa-miR-4300, hsa-miR-4455, hsa-miR-7110-5p, hsa-miR-6842-5p, hsa-miR-5591-5p, hsa-miR-6875-5p, hsa-miR-6726-5p, hsa-miR-1294, hsa-miR-4510, hsa-miR-6129, hsa-miR-6130, hsa-miR-3126-5p, hsa-miR-920, hsa-miR-6834-5p, hsa-miR-6133, hsa-miR-4316, hsa-miR-6732-5p

microRNA set: interleukin-15 receptor activity (GO:0042010)
